Organism: Homo sapiens
Source: Enrichr library Rummagene kinases
Set type: gene sets mined from supplementary tables of open-access papers
Resource: https://rummagene.com/

Genes (40):
RANBP17, DUSP1, HEG1, ZBTB16, PDE3B, GRK3, EPB41L4B, CPEB4, SLC16A9, DHRS3, SRCIN1, SLC19A2, POU6F2, CDKN1A, ADGRL3, ASIP, SPOCK1, STAT4, NPPA, INSR, SPINK1, RRP12, DOCK5, ZNF189, RPS6KA2,
CBFB, ARHGAP26, SLC7A8, LPIN1, FNDC3B, PHF21B, PDLIM1, COTL1, XPO1, KLHL36, TCAP, TTLL7, WDFY4, FKBP5, PRICKLE2

Set: PMC9528698-NIHMS1835045-supplement-Supp Table 12 8.xlsx-TTN control-Gene TTN
Study: PMC9528698
